# fatigue; sleep disorders; sleep initiation and maintenance disorders

Organism: Homo sapiens
Source: Harmonizome dataset GAD Gene-Disease Associations
Set type: disease
Association: gene-disease associations curated from genetic association studies
Measurement: genetic association by data aggregation from genome-wide association and other genetic association studies

disease cluster belonging to disease group unknown (Genetic Association Database)

Genes (13):
ADORA1, SLC29A2, NT5C1B, ADK, SLC29A1, SLC29A3, SLC28A2, SLC29A4, AHCY, NT5E, ADORA2A, SLC28A1, ADA
